# AGS STOMACH TenPx16

Organism: Homo sapiens
Source: Enrichr library CCLE Proteomics 2020
Set type: proteins with high abundance in a cell line or tissue by mass spectrometry
Resource: https://portals.broadinstitute.org/ccle

Genes (517):
ZNF587, CMTR2, MUS81, SNX27, RALGAPB, UTP20, MCM3AP, ANO1, H1-6, STRIP1, GPR158, CEP76, TMEM39B, NR1H2, TESC, MYO1D, RPS18, ZNF816, EPHA6, NSMCE1, SPRTN, PRPF8, DMGDH, ZFPM1, KAT5,
TAF6L, HECTD1, ST7, PLP2, PRKCZ, C2orf69, WDR6, GALC, ACTBL2, HERC3, CNOT1, OTUD3, DTNB, HBEGF, IFI6, MIER3, FASTKD5, KIAA0753, RPS11, LBR, PEX26, RAB11A, AKAP17A, AGPAT5, ZNF276,
ZNRF1, ABHD6, RFC3, CHD7, GXYLT1, PRR12, AP1S3, C1GALT1, TINF2, NBEAL2, RBM18, MFAP2, ZNF689, HELLS, TMEM102, CDK19, EXD2, CDS2, CLPTM1, CDK8, GSK3A, MED23, ACOT9, NIPA1, ABHD3,
ZNF836, ATF3, SGO1, ACOX3, RPS19BP1, RPS15, STX17, ZNF526, BARD1, RPS16, RPS19, FBXL19, CLASP2, EPB41L5, TRRAP, SDCBP2, CTSE, ALG9, ARPC1A, KIF2A, MFHAS1, ARID3A, DDX24, RIMS1, ZNF324,
ADAMTS3, GATM, PLLP, POGK, FKRP, ZDHHC2, HMGCR, RIC1, RIOX1, OPA3, FBXO46, KIN, ATP11A, SH3TC1, PDS5A, FAM111B, DCAF12, ZNF594, BRIP1, PPP2R5A, ZDHHC6, SMARCAD1, RAD54L2, AXIN2, RPL18,
POLA1, LIG1, USP12, GNPAT, CHI3L1, RC3H1, SPX, FANCG, PPP2R5C, FHIP2B, PGAP2, ZNF808, MUC21, DIS3, ENTPD4, ZCCHC3, WDR25, ESCO2, TRMT10A, WRAP73, CUL4A, CDKN2B, EIF4G1, CREB5, CHPF,
FANCA, DOCK7, SLC2A8, ZNF668, MARS1, TRPM4, ZNF865, ALMS1, CSNK1G1, XPO1, MAD2L1BP, ARFRP1, SLC5A3, SLC9A7, CST1, SCG5, VEZT, SLC12A6, ATP10D, UGT1A6, PPP4R3A, FBLN7, TAGLN, WDR46, SERINC5,
USP48, ATF4, TRMT1L, DMXL1, ADAMTS4, ATG4D, NELFCD, ZNF410, RALGAPA1, ZCCHC4, CHD8, SLCO2A1, TMEM185B, NCAPD3, SMC5, CEMIP2, TCF7L2, ZNF518A, PDLIM2, TMEM41A, EPHA4, ZNF562, C15orf61, SIAH1, METTL5,
PAPOLA, ANGPTL3, SEC24B, LCLAT1, RPS9, ARL5B, ADAM9, CCNL2, LIN9, NAA35, RAPGEF4, TTLL5, EEF1E1, VTI1B, FOXC1, TLK2, TRPM6, SLC2A3, SLC67A2, ZNF251, TNS4, CLCN5, XPO5, ANKRD27, SLC27A4,
CKAP5, RGPD5, TRIP12, BET1L, MYH14, EPB41L4B, AQP3, POP4, DHX30, TRIM24, SLC12A2, SYS1, DDX56, RPS2, PPP4C, DIPK2A, PRP4K, APOBEC3B, SKOR1, DDB2, MRTFA, CCNL1, ATP9A, KALRN, ORC5,
HASPIN, CDH17, MED24, WDR41, FIZ1, MED12, DGKE, CRNKL1, ARNT, BTAF1, BYSL, RPS15A, CCDC137, ATL2, DHX37, CASP3, FZD4, BCL2L1, ATXN1, ZNF341, DIAPH3, SMPD4, RPS17, NUP205, MORC4,
PRPF31, PARP2, TICRR, MCRS1, STK35, JMJD4, KMT2B, SH3RF2, RPS10P5, SGPL1, PRIM2, PARP12, RPL13A, SLC2A1, SMIM13, CDC6, F8, AGO4, ZNF219, GJB3, RPL9, PLEK2, CLCA4, OSBPL10, ISG20L2,
REEP4, ANKLE2, CNOT10, TOP1MT, RAB20, SELENOK, SLF1, CLK2, RPL10, SDAD1, FANCI, TADA1, TADA2B, RAB14, KIAA0040, ABCC4, KAT7, AGO3, ZNF331, ATXN7L1, PLA2G2A, ZNF275, SART3, OAS1, ORC4,
EXOC8, VRK1, CDAN1, CLOCK, RPS26, POP5, SIMC1, RBM41, ASCC1, SORT1, RRM2B, PBRM1, ATF6, RNF223, GHDC, RINT1, ZNF460, RAPGEF3, FAM133B, UBA2, MAB21L4, TNFSF10, SESN2, RPF1, TENM4,
ARMC5, CYSTM1, WEE1, MLLT3, FICD, AREL1, PRSS2, VIL1, RPP40, BRF1, CNOT9, PRIM1, PXYLP1, ZBTB39, ACTN3, PES1, CRYBG2, NLRX1, SFXN5, CCNC, RAD54L, PRDM11, TMEM87A, SSB, ALG5,
DIMT1, POLR2A, RPS13, TRAPPC10, UTP25, POM121C, RBBP5, PRPF18, NBEA, RPP21, CLN6, MIA2, SLC7A1, RPS10, GZF1, DUSP11, PRG2, ATP9B, IFRD1, RDH14, SLC46A1, NAA30, TRMT6, S100A5, ZNF91,
DHX15, EXTL3, MMS22L, ARL8A, BAX, SAE1, ALKBH1, ZNF93, YTHDF1, RPS8, SLC27A2, DDX31, POLE, UBE3A, ELOVL1, POGZ, CCSAP, TMEM9B, RNF170, TCL1B, AUP1, RBM48, ARHGEF39, MYADM, ZNF888,
DNTT, DDX3X, SRCAP, ZNF28, EPPK1, XRN2, GASK1B, ZNF564, TMPPE, ASPHD2, TENT2, NELFB, TLL1, DHX34, SIL1, TRPC1, PIK3C2A, LRRC42, PRAG1, GPR180, LEPROTL1, RNFT1, DCAF15, JAK3, CENPL,
PPP2CB, EPS8L3, METTL1, EML5, FHAD1, SLC25A17, ZNF568, ZNF418, ROR1, PIAS1, RFX1, CSNK2A1, CSNK1G3, SPTLC2, CST4, TMEM63A, COX20, RAB4B, CENPN, FANCD2, STIMATE-MUSTN1, CERS5, AGO2, PAK1IP1, CERS2,
IFI44L, LRCH1, CLTCL1, RPS4X, ZNF658, IRF7, C18ORF21, TSR1, KIF22, GRAMD1A, KCNH1, STX3, TECPR2, NRDE2, ANOS1, DHX9, USP46, ZNF430, DNAJC1, SMC6, SNX4, ZNF581, DCUN1D3, RP2, ZSCAN29,
FIRRM, NCAPG2, EPHA2, ZFYVE21, CLSPN, SMARCA5, HAT1, ZNF48, PDS5B, CTR9, DNAJC16, SLC9A8, SLC12A4, CGRRF1, RAB5A, TSPAN14, PPAN
